dorsal thoracic bipolar dendrite neuron precursor cell
Drosophila melanogaster, Alliance of Genome Resources curated wild-type expression

Any bipolar dendrite neuron precursor cell (FBbt:00059179) that is part of some embryonic thoracic dorsal sensory organ precursor cluster (FBbt:00001140).

Identifier: FBbt:00001153
Synonyms: dorsal thoracic bidendritic neuron precursor cell
Parent terms: is a developing embryonic structure; is a bipolar dendrite neuron precursor cell; part of embryonic thoracic dorsal sensory organ precursor cluster

Genes expressed here (2):
- nub (nubbin): (embryonic stage 12, RNA in situ) PMID:1685891; (embryonic stage 13, RNA in situ) PMID:1685891
- pdm2 (POU domain protein 2): (embryonic stage 13, RNA in situ) PMID:1685891; (embryonic stage 12, RNA in situ) PMID:1685891
